ZDHHC24 (Homo sapiens): relations recorded in curated interaction databases

ZDHHC24 interacts with AGR2 (IntAct) [PMID 32296183]; AQP6 (IntAct/BioGRID) [PMID 32296183]; EBP (IntAct/BioGRID) [PMID 32296183]; HSD17B11 (IntAct) [PMID 32296183]; IFNGR2 (IntAct/BioGRID) [PMID 32296183]; INCA1 (IntAct/BioGRID) [PMID 32296183]; KCNJ6 (IntAct/BioGRID) [PMID 32296183]; LMNA (BioGRID) [PMID 24623722]; MFSD14B (IntAct/BioGRID) [PMID 32296183]; PLEKHF2 (IntAct/BioGRID) [PMID 32296183]; REL (IntAct/BioGRID) [PMID 25416956, 32296183]; RIGI (BioGRID) [PMID 32513696]; RNF5 (IntAct) [PMID 32296183]; SPAG4 (IntAct) [PMID 32296183]; STOML3 (IntAct/BioGRID) [PMID 32296183]; STUM (IntAct) [PMID 32296183]; TCF4 (IntAct/BioGRID) [PMID 25416956, 32296183]; TMEM14B (IntAct/BioGRID) [PMID 32296183]; TNFSF14 (IntAct) [PMID 32296183].